ATR (ATR checkpoint kinase)
Homo sapiens, KEA3, Cheng.KSIN library

Content: kinase-substrate interactions compiled by Cheng and colleagues

Substrates (50):
- ATM (ATM serine/threonine kinase)
- ATRIP (ATR interacting protein)
- BLM (BLM RecQ like helicase)
- BRCA1 (BRCA1 DNA repair associated)
- CCAR2 (cell cycle and apoptosis regulator 2)
- CCDC82 (coiled-coil domain containing 82)
- CDKN2A (cyclin dependent kinase inhibitor 2A)
- CHEK1 (checkpoint kinase 1)
- CHEK2 (checkpoint kinase 2)
- CHTF18 (chromosome transmission fidelity factor 18)
- CNOT2 (CCR4-NOT transcription complex subunit 2)
- CREB1 (cAMP responsive element binding protein 1)
- CUX1 (cut like homeobox 1)
- DAXX (death domain associated protein)
- DBF4 (DBF4-CDC7 kinase regulatory subunit)
- DCLRE1C (DNA cross-link repair 1C)
- E2F1 (E2F transcription factor 1)
- EWSR1 (EWS RNA binding protein 1)
- FANCA (FA complementation group A)
- FANCD2 (FA complementation group D2)
- FARSA (phenylalanyl-tRNA synthetase subunit alpha)
- GINS2 (GINS complex subunit 2)
- GPS1 (G protein pathway suppressor 1)
- HUWE1 (HECT, UBA and WWE domain containing E3 ubiquitin protein ligase 1)
- IRS1 (insulin receptor substrate 1)
- KMT2A (lysine methyltransferase 2A)
- MARCKSL1 (MARCKS like 1)
- MCM2 (minichromosome maintenance complex component 2)
- MCM3 (minichromosome maintenance complex component 3)
- MDC1 (mediator of DNA damage checkpoint 1)
- MDM2 (MDM2 proto-oncogene)
- NBN (nibrin)
- NPM1 (nucleophosmin 1)
- PHF14 (PHD finger protein 14)
- POLH (DNA polymerase eta)
- PRKDC (protein kinase, DNA-activated, catalytic subunit)
- RAD17 (RAD17 checkpoint clamp loader component)
- RPA2 (replication protein A2)
- SIAH1 (siah E3 ubiquitin protein ligase 1)
- SMARCC2 (SWI/SNF related BAF chromatin remodeling complex subunit C2)
- SMC1A (structural maintenance of chromosomes 1A)
- SP1 (Sp1 transcription factor)
- SUGP2 (SURP and G-patch domain containing 2)
- SUN2 (Sad1 and UNC84 domain containing 2)
- TP53 (tumor protein p53)
- TUT1 (terminal uridylyl transferase 1, U6 snRNA-specific)
- UIMC1 (ubiquitin interaction motif containing 1)
- VCP (valosin containing protein)
- XPA (XPA, DNA damage recognition and repair factor)
- ZSCAN5A (zinc finger and SCAN domain containing 5A)
